hsa-miR-566
Homo sapiens, Harmonizome dataset TargetScan Predicted Nonconserved microRNA Targets

microRNA 566. microRNAs (miRNAs) are short (20-24 nt) non-coding RNAs that are involved in post-transcriptional regulation of gene expression in multicellular organisms by affecting both the stability and translation of mRNAs. miRNAs are transcribed by RNA polymerase II as part of capped and polyadenylated primary transcripts (pri-miRNAs) that can be either protein-coding or non-coding. The primary transcript is cleaved by the Drosha ribonuclease III enzyme to produce an approximately 70-nt stem-loop precursor miRNA (pre-miRNA), which is further cleaved by the cytoplasmic Dicer ribonuclease to generate the mature miRNA and antisense miRNA star (miRNA*) products. The mature miRNA is incorporated into a RNA-induced silencing complex (RISC), which recognizes target mRNAs through imperfect base pairing with the miRNA and most commonly results in translational inhibition or destabilization of the target mRNA. The RefSeq represents the predicted microRNA stem-loop. [provided by RefSeq, Sep 2009] (NCBI Entrez Gene Database, 693151)

Link: http://www.targetscan.org/cgi-bin/targetscan/vert_70/targetscan.cgi?mirg=hsa-miR-566
Set type: microRNA
Association: target gene-microRNA associations predicted using nonconserved miRNA seed sequences
Measurement: association by computational motif search

Genes (119):
- MUC4 (mucin 4, cell surface associated)
- ZNF414 (zinc finger protein 414)
- ARHGEF3 (Rho guanine nucleotide exchange factor 3)
- FGF1 (fibroblast growth factor 1)
- ANGPTL4 (angiopoietin like 4)
- GABRB3 (gamma-aminobutyric acid type A receptor subunit beta3)
- TIRAP (TIR domain containing adaptor protein)
- HAND2 (heart and neural crest derivatives expressed 2)
- NECAB2 (N-terminal EF-hand calcium binding protein 2)
- ADAM15 (ADAM metallopeptidase domain 15)
- GATD3 (glutamine amidotransferase class 1 domain containing 3)
- SAP30BP (SAP30 binding protein)
- DCUN1D2 (defective in cullin neddylation 1 domain containing 2)
- TRIM29 (tripartite motif containing 29)
- ISL2 (ISL LIM homeobox 2)
- UBE2J2 (ubiquitin conjugating enzyme E2 J2)
- TENT5B (terminal nucleotidyltransferase 5B)
- WHAMM (WASP homolog associated with actin, golgi membranes and microtubules)
- PARVB (parvin beta)
- WDR90 (WD repeat domain 90)
- BATF3 (basic leucine zipper ATF-like transcription factor 3)
- DDX39A (DExD-box helicase 39A)
- IPPK (inositol-pentakisphosphate 2-kinase)
- CDK18 (cyclin dependent kinase 18)
- HCAR1 (hydroxycarboxylic acid receptor 1)
- TMEM259 (transmembrane protein 259)
- NTMT1 (N-terminal Xaa-Pro-Lys N-methyltransferase 1)
- ADIRF (adipogenesis regulatory factor)
- GARRE1 (granule associated Rac and RHOG effector 1)
- CARM1 (coactivator associated arginine methyltransferase 1)
- SH3BP2 (SH3 domain binding protein 2)
- BICD2 (BICD cargo adaptor 2)
- LSM4 (LSM4 homolog, U6 small nuclear RNA and mRNA degradation associated)
- SLC17A9 (solute carrier family 17 member 9)
- KRT86 (keratin 86)
- RASD1 (ras related dexamethasone induced 1)
- CHMP6 (charged multivesicular body protein 6)
- CHST13 (carbohydrate sulfotransferase 13)
- KRT85 (keratin 85)
- GSG1 (germ cell associated 1)
- URM1 (ubiquitin related modifier 1)
- SLX4 (SLX4 structure-specific endonuclease subunit)
- CBARP (CACN subunit beta associated regulatory protein)
- DISP3 (dispatched RND transporter family member 3)
- GAS7 (growth arrest specific 7)
- NRSN2 (neurensin 2)
- MEGF8 (multiple EGF like domains 8)
- MBOAT1 (membrane bound glycerophospholipid O-acyltransferase 1)
- NADK (NAD kinase)
- LOC100130357 (uncharacterized LOC100130357)
- SPCS3 (signal peptidase complex subunit 3)
- B3GNT7 (UDP-GlcNAc:betaGal beta-1,3-N-acetylglucosaminyltransferase 7)
- CCSER1 (coiled-coil serine rich protein 1)
- CELF5 (CUGBP Elav-like family member 5)
- OTOF (otoferlin)
- RAPGEFL1 (Rap guanine nucleotide exchange factor like 1)
- KCNJ11 (potassium inwardly rectifying channel subfamily J member 11)
- HABP2 (hyaluronan binding protein 2)
- LMF1 (lipase maturation factor 1)
- ALX4 (ALX homeobox 4)
- WNK3 (WNK lysine deficient protein kinase 3)
- EPHB2 (EPH receptor B2)
- CRTC1 (CREB regulated transcription coactivator 1)
- PXDN (peroxidasin)
- NAP1L4 (nucleosome assembly protein 1 like 4)
- PGAM5 (PGAM family member 5, mitochondrial serine/threonine protein phosphatase)
- KPNB1 (karyopherin subunit beta 1)
- KHNYN (KH and NYN domain containing)
- ZKSCAN7 (zinc finger with KRAB and SCAN domains 7)
- SSPN (sarcospan)
- SMNDC1 (survival motor neuron domain containing 1)
- STRN (striatin)
- GNB4 (G protein subunit beta 4)
- IRX5 (iroquois homeobox 5)
- ELOVL1 (ELOVL fatty acid elongase 1)
- ACBD4 (acyl-CoA binding domain containing 4)
- CD209 (CD209 molecule)
- PTK6 (protein tyrosine kinase 6)
- RAB37 (RAB37, member RAS oncogene family)
- SMCR8 (SMCR8-C9orf72 complex subunit)
- ZBTB3 (zinc finger and BTB domain containing 3)
- HAUS3 (HAUS augmin like complex subunit 3)
- HEMK1 (HemK methyltransferase 1, mitochondrial release factors N(5)-glutamine)
- RNF207 (ring finger protein 207)
- WWP2 (WW domain containing E3 ubiquitin protein ligase 2)
- INHBE (inhibin subunit beta E)
- RUBCN (rubicon autophagy regulator)
- BCKDHB (branched chain keto acid dehydrogenase E1 subunit beta)
- PGAP3 (post-GPI attachment to proteins phospholipase 3)
- CORO1C (coronin 1C)
- APOL1 (apolipoprotein L1)
- WWC3 (WWC family member 3)
- LRTOMT (leucine rich transmembrane and O-methyltransferase domain containing)
- REM1 (RRAD and GEM like GTPase 1)
- YKT6 (YKT6 vesicular SNARE protein)
- DMAC2 (distal membrane arm assembly component 2)
- MICOS10 (mitochondrial contact site and cristae organizing system subunit 10)
- RBM34 (RNA binding motif protein 34)
- RAB21 (RAB21, member RAS oncogene family)
- INSM2 (INSM transcriptional repressor 2)
- ANO6 (anoctamin 6)
- MPP2 (MAGUK p55 scaffold protein 2)
- EIF1 (eukaryotic translation initiation factor 1)
- GBGT1 (globoside alpha-1,3-N-acetylgalactosaminyltransferase 1 (FORS blood group))
- CHRNA7 (cholinergic receptor nicotinic alpha 7 subunit)
- CAMK2G (calcium/calmodulin dependent protein kinase II gamma)
- LTO1 (LTO1 maturation factor of ABCE1)
- S1PR2 (sphingosine-1-phosphate receptor 2)
- TSPAN33 (tetraspanin 33)
- UTS2B (urotensin 2B)
- MAST3 (microtubule associated serine/threonine kinase 3)
- WHRN (whirlin)
- ARHGAP28 (Rho GTPase activating protein 28)
- ZBTB46 (zinc finger and BTB domain containing 46)
- TCEANC2 (transcription elongation factor A N-terminal and central domain containing 2)
- NUBP2 (NUBP iron-sulfur cluster assembly factor 2, cytosolic)
- POU2F3 (POU class 2 homeobox 3)
- MRPL49 (mitochondrial ribosomal protein L49)
- STAT3 (signal transducer and activator of transcription 3)
